Inh L3-5 Vip Tac3 (id:316)
Homo sapiens, Enrichr library HuBMAP ASCT plus B augmented w RNAseq Coexpression

Set type: marker genes of a cell type
Resource: https://hubmapconsortium.github.io/ccf-asct-reporter/

Genes (97):
ABCA9, ABCC9, ADAM32, ADAMTSL3, AGO3, ANKRD12, ANKRD36, ANKRD36BP2, ASB3, ASH1L, ASPA, ASTN2, ATP9B, BAZ2B, BRD10, CCDC122, CCDC144A, CCDC30, CDKL5, CFAP69, CLN5, COL19A1, CREBRF, CYP46A1, DDHD1,
ERVW-1, EYS, FAM153B, FAM228B, FBXL20, FBXO15, FBXW7, FCRL5, FGF13, FRK, GALR1, GPR155, HELB, HERC1, HLA-DQA1, HNRNPA1P54, HTN1, HYCC2, INTU, KCNB1, KCNJ6, KIAA1328, KLRD1, KMT2C, KPNA5,
MBD5, MCF2L2, MDM4, MIPOL1, MYCBP2, MYLK3, N4BP2L2, NCALD, ODF2L, OLA1P3, PARP15, PHC3, POU5F2, PPM1K, RABGAP1L, RIC3, RORA, RPAP2, RPS6KA5, SCAPER, SENP7, SLFN12L, SPATA6L, ST8SIA1, SYNE1,
TIGD1, TMEM212, TNRC6B, TRAPPC3L, TSHZ2, TTN, UNC80, WDPCP, ZBTB20, ZBTB25, ZBTB37, ZC3H11D, ZC3H6, ZNF26, ZNF292, ZNF333, ZNF37BP, ZNF383, ZNF471, ZNF493, ZNF506, ZSCAN30
